# CUCUAGG

Organism: Homo sapiens
Source: miEAA, miRBase Seed family mature

microRNAs (1):
hsa-miR-3059-3p
